LINC00243
Homo sapiens, Enrichr library lncHUB lncRNA Co-Expression

Set type: genes whose expression correlates most with the named gene across public RNA-seq samples
Resource: https://amp.pharm.mssm.edu/lnchub/

Genes (100):
ACAP1 ADA ADORA2A APBB1IP ARHGAP15 ARHGDIB ARHGEF1 ARL5C ARPP21 ATP6AP1L BCL11B C12orf42 C17orf67 CARMIL2 CBFA2T3 CCR9 CD1A CD1B CD1C CD1D CD1E CD2 CD247 CD3D CD3E
CD3G CD4 CD5 CD6 CD7 CD8A CD8B CD8B2 CDKN2D CEP128 CERKL CXorf65 DEF6 DGKA DNTT E2F2 ELOVL4 FYB1 GMFG GPSM3 GRAP2 HMGB2 IKZF1 IL16 ITGAL
ITK LAT LCK LEF1 LTB MTRFR MZB1 NFATC3 OR10R2 OR10T2 PITPNM2 PSMB11 PTCRA PTP4A2 PTPN2 PTPN7 PTPRCAP PVRIG RAC2 RAG1 RAG2 RASAL3 RCSD1 RHOH RNASEH2B
SASH3 SEPTIN1 SH2D1A SH3TC1 SIT1 SLA SLAMF1 SMPD3 SNX20 STMN1 TBATA TBC1D10C TCF7 TESPA1 TFDP2 THEMIS TMC8 TMEM131L TMIGD2 TRAF3IP3 TRAT1 UBASH3A VAV1 ZAP70 ZNF101
